HOXB8 (homeobox B8)
Homo sapiens, TransmiR v3, ChIP-seq

Level 1: binding at a predicted promoter (22):
- hsa-mir-4732
- hsa-mir-6512
- hsa-mir-4491
- hsa-mir-4451
- hsa-mir-4470
- hsa-mir-451a
- hsa-mir-30a
- hsa-mir-10396a
- hsa-mir-8082
- hsa-mir-196a-2
- hsa-mir-144
- hsa-mir-3648-2
- hsa-mir-548aq
- hsa-mir-5692a-2
- hsa-mir-12136
- hsa-mir-4679-2
- hsa-mir-4530
- hsa-mir-6772
- hsa-mir-3125
- hsa-mir-548s
- hsa-mir-4666a
- hsa-mir-1243

Level 2: binding at a promoter supported by high-throughput data (8):
- hsa-mir-1302-5
- hsa-mir-1306
- hsa-mir-4461
- hsa-mir-3134
- hsa-mir-4485
- hsa-mir-21
- hsa-mir-3618
- hsa-mir-320a
